Transcription factor: ZNF761 (zinc finger protein 761)
Species: Homo sapiens
Database: TransmiR v3, ChIP-seq

Level 1: binding at a predicted promoter (8):
- hsa-mir-1302-10
- hsa-mir-4485
- hsa-mir-4503
- hsa-mir-7-3
- hsa-mir-12136
- hsa-mir-6859-2
- hsa-mir-4793
- hsa-mir-1302-3

Level 2: binding at a promoter supported by high-throughput data (5):
- hsa-mir-3680-1
- hsa-mir-5001
- hsa-mir-5009
- hsa-mir-5094
- hsa-mir-6859-3
